# Alveolar cells, Cystic adenomatoid

Organism: Homo sapiens
Source: singleCellBase
Tissue: Cystic adenomatoid

Markers, PMID 32979365 (3):
- AGER (advanced glycosylation end-product specific receptor)
- PDPN (podoplanin)
- CLIC5 (CLIC family member 5)

Markers, PMID 32979365 (5):
- ETV5 (ETS variant transcription factor 5)
- MUC1 (mucin 1, cell surface associated)
- SFTPB (surfactant protein B)
- SFTPC (surfactant protein C)
- SFTPD (surfactant protein D)

Subtypes: Alveolar Type 1 Cells; Alveolar Type 2 Cells
Papers: Single-cell transcriptome profiling reveals the mechanism of abnormal proliferation of epithelial cells in congenital cystic adenomatoid malformation
